Disease: familial erythrocytosis 1
Species: Danio rerio
Database: Alliance of Genome Resources disease annotations
Description: A primary polycythemia that has material basis in mutation in the gene encoding the erythropoietin receptor. It is characterized by increased serum red blood cell mass and hemoglobin concentration, hypersensitivity of erythroid progenitors to EPO, and low serum levels of EPO.
Identifier: DOID:0060652
Synonyms: autosomal dominant benign erythrocytosis; benign familial polycythemia; congenital erythrocytosis; ECYT1; hereditary erythrocytosis; PFCP
Parent terms: is a autosomal dominant disease; is a primary polycythemia
Evidence codes: IEA electronic annotation

Associated genes (4):
- sh2b3 (SH2B adaptor protein 3): implicated via orthology, IEA based on SH2B3 (Hsa)
- jak2b (Janus kinase 2b): implicated via orthology, IEA based on JAK2 (Hsa)
- jak2a (Janus kinase 2a): implicated via orthology, IEA based on JAK2 (Hsa)
- epor (erythropoietin receptor): implicated via orthology, IEA based on EPOR (Hsa)
